protein O-linked glycosylation via xylose
Macaca mulatta, Gene Ontology annotations

A glycoprotein biosynthetic process starting with the covalent linkage of a xylose via a beta-glycosidic bond to the oxygen atom of a serine or a threonine side chain in a protein, which can be further elongated with the sequential addition of sugar units resulting in the formation of a protein O-linked glycan.

Identifier: GO:0180064
Parent terms: is a protein O-linked glycosylation
Child terms with annotated genes: heparan sulfate proteoglycan biosynthetic process (24); heparin proteoglycan biosynthetic process (7); chondroitin sulfate proteoglycan biosynthetic process (20); dermatan sulfate proteoglycan biosynthetic process (6)
Aspect: biological process
Evidence codes: IEA electronic annotation

Genes annotated directly (3):
- EXPH5 (exophilin 5): involved in, IEA
- POGLUT1 (protein O-glucosyltransferase 1): involved in, IEA
- POGLUT2 (protein O-glucosyltransferase 2): involved in, IEA

Further genes annotated to more specific terms (45):
NDST3, B3GAT3, CHST13, HS2ST1, SLC35B2, SLC10A7, HS6ST2, ANGPT1, CSGALNACT1, EXTL3, NDST4, HS3ST6, NDST1, B3GAT1, CHPF, HS6ST3, CSGALNACT2, PXYLP1, CHST12, NDST2, HS3ST4, GLCE, UGDH, CHST3, EXT1,
HS3ST3A1, CHST7, B3GAT2, DSE, CHSY3, DSEL, HS6ST1, CHST11, HS3ST1, HS3ST2, XYLT2, EXT2, CHPF2, B3GALT6, XYLT1, EXTL1, CHSY1, UST, HS3ST5, LOC114673061
